# GPI2

Organism: Saccharomyces cerevisiae
Source: YeastEnrichr library PPI Hubs BioGRID 2018
Set type: interaction partners of the named gene

Genes (66):
- CSG2 (mannosylinositol phosphorylceramide synthase regulatory subunit)
- YPL264C (uncharacterized protein)
- NAB2 (mRNA-binding protein NAB2)
- VPS73 (putative sugar transporter)
- PRM10 (pheromone-regulated protein PRM10)
- FET5 (ferroxidase FET5)
- ELO1 (fatty acid elongase ELO1)
- PFA4 (palmitoyltransferase PFA4)
- LAC1 (sphingosine N-acyltransferase LAC1)
- HEK2 (Hek2p)
- SUR2 (sphingosine hydroxylase)
- SHR3 (Shr3p)
- ELO3 (fatty acid elongase ELO3)
- GPI16 (GPI-anchor transamidase subunit GPI16)
- COS8 (Cos8p)
- MST27 (DUP240 family protein MST27)
- GAS3 (putative 1,3-beta-glucanosyltransferase)
- KEX2 (kexin KEX2)
- ERP4 (Erp4p)
- ERG25 (methylsterol monooxygenase)
- STE24 (zinc metalloprotease)
- GPI19 (phosphatidylinositol N-acetylglucosaminyltransferase GPI19)
- AQY3 (Aqy3p)
- GPI2 (phosphatidylinositol N-acetylglucosaminyltransferase)
- ESBP6 (Esbp6p)
- YHR140W (uncharacterized protein)
- SSH1 (Ssh1p)
- GAS2 (1,3-beta-glucanosyltransferase)
- TOS6 (Tos6p)
- ALG11 (alpha-1,2-mannosyltransferase ALG11)
- YHL042W (uncharacterized protein)
- ELO2 (fatty acid elongase ELO2)
- THI73 (Thi73p)
- YET1 (Yet1p)
- CHO1 (CDP-diacylglycerol-serine O-phosphatidyltransferase)
- ERG11 (sterol 14-demethylase)
- GWT1 (glucosaminyl-phosphotidylinositol O-acyltransferase)
- IFA38 (ketoreductase)
- HNM1 (Hnm1p)
- YPC1 (phytoceramidase)
- LAS21 (mannose-ethanolamine phosphotransferase LAS21)
- AVT4 (Avt4p)
- RAS2 (Ras family GTPase RAS2)
- WBP1 (dolichyl-diphosphooligosaccharide-protein glycotransferase)
- SEC66 (Sec63 complex subunit SEC66)
- CUE1 (Cue1p)
- SRP102 (Signal recognition particle receptor subunit beta)
- AGP1 (amino acid transporter AGP1)
- ERP2 (Erp2p)
- SND3 (Snd3p)
- OST1 (dolichyl-diphosphooligosaccharide--protein glycotransferase subunit OST1)
- GSF2 (Gsf2p)
- ALG1 (chitobiosyldiphosphodolichol beta-1,4 mannosyltransferase)
- YOP1 (Yop1p)
- TNA1 (Tna1p)
- CAN1 (arginine permease CAN1)
- BSD2 (Bsd2p)
- MST28 (DUP240 family protein MST28)
- SEC63 (protein-transporting protein SEC63)
- ERV29 (protein ERV29)
- MPT5 (Mpt5p)
- SNL1 (Snl1p)
- SMF3 (putative divalent metal ion transporter SMF3)
- SPC1 (signal peptidase complex subunit SPC1)
- PHO86 (Pho86p)
- GPI8 (GPI-anchor transamidase)
